Organism: Drosophila melanogaster
Source: Alliance of Genome Resources curated wild-type expression

Genes expressed here (2):
- acj6 (abnormal chemosensory jump 6): (adult stage, in situ reporter) PMID:20808769
- zfh2 (Zn finger homeodomain 2): (adult stage, in situ reporter) PMID:33427646

Structure: adult antennal lobe projection neuron DA4l adPN
Adult uniglomerular antennal lobe projection neuron from the ad neuroblast (ALad1) lineage with dendrites that mainly innervate antennal lobe glomerulus DA4l. It born from the fifth division of neuroblast ALad1 during embryogenesis (Yu et al., 2010). There is one of these cells per hemisphere, it fasciculates with the medial antennal lobe tract and it is cholinergic (Bates et al., 2020).
Identifier: FBbt:00100367
Synonyms: DA4l adPN; DA4l_adPN
Parent terms: is a persistent antennal lobe projection neuron; is a adult olfactory projection neuron; is a antennal lobe projection neuron to mushroom body; is a adult antennal lobe projection neuron to lateral horn; is a adult cholinergic neuron; is a adult uniglomerular antennal lobe projection neuron adPN
